Organism: Homo sapiens
Source: CellMarker 2.0
Tissue: Intestine
Condition: normal

Marker genes (3):
- CD24 (CD24 molecule): experiment (PMID 34700029)
- LYZ (lysozyme): experiment (PMID 34700029)
- IL9 (interleukin 9): reported as IL-9; experiment (PMID 19342650)

Cell type: Paneth cell, Intestine
Cell Ontology: CL:0000510
Papers: IL-9 promotes IL-13-dependent paneth cell hyperplasia and up-regulation of innate immunity mediators in intestinal mucosa. Journal of immunology (Baltimore, Md. : 1950) 2009 (PMID 19342650) | TNFα Induces LGR5+ Stem Cell Dysfunction In Patients With Crohn's Disease. Cellular and molecular gastroenterology and hepatology 2021 (PMID 34700029)
